Organism: Rattus norvegicus
Source: miEAA, GO Annotations indirect mature

microRNAs (1):
rno-miR-1-3p

microRNA set: columnar/cuboidal epithelial cell maturation (GO:0002069)
